stomach carcinoma
Homo sapiens, DISEASES (Jensen lab), experiments channel; confidence from 1 to 5

A stomach cancer that is located in the stomach.

Identifier: DOID:5517
Synonyms: cancer of the stomach; carcinoma of stomach; gastric carcinoma
Parent terms: is a stomach cancer; is a carcinoma
Child terms with annotated genes: gastric adenocarcinoma (15); gastric cardia carcinoma (5)

Genes annotated directly: confidence 1, TIGA (36):
ALK ANKRD50 APOBEC2 CCDC117 CHEK2 CLIP4 CUX2 DDX52 DEFB118 DEFB119 DEFB121 DEFB123 DEFB124 ECRG4 EPG5 GSPT1 HNF1B HSCB NCK2 NFYA NSUN3 OARD1 PHETA1 PSTPIP2 REM1
RSL1D1 SH2B3 SIGLEC15 SLC14A1 SNX29 TNFRSF17 TSPO2 TTC28 UXS1 XBP1 ZBTB20

Genes annotated directly: confidence 2, TIGA (44):
DNAH11, NOC3L, TRIM46, KRTCAP2, JRK, PRKAA1, UNC5CL, RPL37, LYPD2, THBS3, PKLR, MTX1, THEM6, SP4, DPM3, GBA1, ASH1L, HCN3, MED22, SLURP1, GBGT1, ENTREP3, MSTO1, PSCA, LY6K,
TBC1D12, SURF6, CARD6, LYNX1, SLC50A1, EFNA1, OBP2B, RPL7A, PTGER4, LRFN2, PLCE1, MUC1, TTC33, ARC, FDPS, SLURP2, SCAMP3, CDCA7L, CLK2
